GO term: negative regulation of cAMP/PKA signal transduction
Species: Danio rerio
Database: Gene Ontology annotations
Description: Any process that stops, prevents or reduces the frequency, rate or extent of cAMP/PKA signal transduction.
Identifier: GO:0141162
Synonyms: negative regulation of cAMP/PKA signaling
Parent terms: is a regulation of cAMP/PKA signal transduction; is a negative regulation of intracellular signal transduction
Regulates: negatively regulates cAMP/PKA signal transduction
Aspect: biological process
Evidence codes: IBA biological aspect of ancestor; ISS sequence or structural similarity

Genes annotated directly (1):
- rab13 (RAB13, member RAS oncogene family): involved in, ISS

Genes annotated directly: involved in, IBA (10):
pde4a, pde4bb, pde11al, pde5ab, pde9ac, pde6a, pde11a, pde3a, pde8b, si:dkey-219c10.4
